Curated Gene Ontology annotations of one organism
Evidence codes: ISS sequence or structural similarity

carbonate dehydratase activity (molecular function, GO:0004089)
- B8V7P3 (Putative carbonic anhydrase): enables, ISS

Organism: Acropora millepora
